BMP receptor activity
Macaca mulatta, Gene Ontology annotations

Combining with a member of the bone morphogenetic protein (BMP) family, and transmitting a signal across the plasma membrane to initiate a change in cell activity.

Identifier: GO:0098821
Parent terms: is a transmembrane receptor protein serine/threonine kinase activity
Aspect: molecular function
Evidence codes: IEA electronic annotation

Genes annotated directly (1):
- HJV (hemojuvelin BMP co-receptor): contributes to, IEA

Genes annotated directly: enables, IEA (7):
- BMPR2 (bone morphogenetic protein receptor type 2)
- SOSTDC1 (sclerostin domain containing 1)
- ACVR2A (activin A receptor type 2A)
- BMPR1B (bone morphogenetic protein receptor type 1B)
- ACVRL1 (activin A receptor like type 1)
- BMPR1A (bone morphogenetic protein receptor type 1A)
- ACVR1 (activin A receptor type 1)
